Organism: Homo sapiens
Source: ChEA3 tissue library, prostate
Content: genes co-expressed with the factor in samples of this tissue

Co-expressed genes (300):
RIPK3, IL6STP1, RP1-102E24.1, RPL21P12, EIF1AXP2, AQP4, CCNL1, ZNF736P8Y, CH507-42P11.1, RP11-385M4.3, MTND6P2, AC097533.1, RP11-1094M14.7, RSL24D1P1, LGALS2, KRT18P64, TUBBP2, RHOQP2, FTH1P21, RPL7AP14, PNRC2P1, KRT18P62, U91328.2, CD300LF, SPDYE22P,
RP11-1217F2.9, RPL37P2, ANKK1, DUXA, PAICSP4, RETN, ERLN, FSD2, ITGB1BP2, RP11-302B13.5, FTLP3, TASL, MTND4LP30, TPMTP1, AL590762.11, NPM1P14, CLIC6, CTC-441N14.4, HINT3, AC115617.2, AC037459.4, RP11-1099M24.7, SLC25A52, ABC13-47656900H15.1, SERBP1P1,
IGHEP2, USP31, CELP, NPAS4, FCGR2A, TBC1D27P, AC010522.1, ELL2P1, NR6A1, RP11-20I23.3, EGR4, ABHD13, HLA-DOB, NEK8, SLC51B, RP11-403B2.3, PRSS55, ZBTB7C, LILRB2, SALL4P7, RP11-524L6.2, C10orf62, RP11-638I8.1, RP11-231C18.3, BCL2,
HBZ, C11orf21, GAREM1, RHBDL3, RP11-249L21.4, RAD51L3-RFFL, RP5-875O13.7, MGAT3, MTMR7, KRT89P, AC007875.2, RP11-473P24.2, NOX4, FCER2, HSD11B1, RPL3P7, SLC14A1, ARHGAP23, CPA1, GALNT5, CHMP4BP1, RP11-157G21.2, ITGB7, CH17-125A10.1, HES7,
ZNF853, CYP2D7, ROR2, A4GALT, RSPH4A, LAYN, ITGB8, CTC1, GPR12, MED28P7, ETS2, ZNF99, RP11-514O12.4, RP11-570P14.1, TRO, FHIP1A, AC009065.1, GRHL1, FOXO1, APOBEC3A, CEACAM1, KLF5, MACC1, ARRDC2, TACSTD2,
CSKMT, RP1-317E23.6, SMCO2, CYP4F22, ZNF597, WFDC2, HOXD10, ETV6, EVX2, ZNF69, AP000866.1, FCGBP, GOLGA6L1, AC091493.1, IL4I1, ZNF486, NPM1P34, TMEM107, SLC38A6, MYZAP, KY, NACAD, GAS7, RBMX, MUC4,
RERG, LYST, NTN4, RP11-701H24.9, NLGN4Y, WBP1L, KRT23, MXD1, SGPP2, AC006449.1, AC006449.2, FOXQ1, ZNF75BP, SCAND3, FAAH2, TIAM1, CXCL17, PHKA1P1, RP11-314N13.10, FEM1B, FKBP1C, MYO5B, MAP3K8, SLC20A2, ZAN,
GGT6, N4BP1, DOCK9, PLEKHG6, NR1D1, SLC5A10, TBX6, MPZL2, TMEM92, MDN1, RNF217, SMAD3, RGCC, TENT4A, PRDM1, ADGRF1, DTX4, CLDN1, AL161905.1, IL1R2, DST, ARHGEF37, MAST4, SMURF1, CLCA4,
PPP4R4, CLASP1, TNFAIP3, RABGGTB, TRAF1, CD55, C3orf52, STAT5A, MTUS1, EPHX3, OTUD4, KIF13B, RP11-345J4.3, POM121B, UST, RP11-925D8.3, NDUFS7, FOXI2, MNT, MYO1A, DUOX2, EDN1, DHRS9, AMPD3, DUOXA1,
KLF11, ZNF75A, UBAP2, APOL1, AC069513.1, CYP4F11, VGLL1, VDAC1P10, RAPGEF2, CDC50B, MIGA1, GABRE, CREBRF, ITGA2, WWC2, KIAA1217, GABRP, DENND2C, BLTP3A, TMC5, HSPD1P21, SYNJ2, ELF1, RNASE7, ELF3,
ARAP2, GTF2IRD1, SERINC4, TNFRSF21, CEACAM6, HBEGF, BACH2, CTD-2192J16.24, ITGAM, CEACAM5, RLIMP1, KLF3, NECTIN4, CPAMD8, ZSWIM6, NAV2, LIPM, TAB2, PTGS2, RESF1, PTPRU, KLF7, ACSL5, RP11-1223D19.2, HIVEP2,
RPL7P9, TPM4, ENTPD7, USP53, LMTK2, CTD-3092A11.1, SERTAD2, ANO6, PPTC7, GADD45A, CCDC134, BCL11A, SATB1, SESTD1, TAF1D, ATP2B4, PSTPIP2, ENO1P4, CHD7, MAPK6P3, ZNF516, EVA1C, BRWD3, KLK10, GPRC5B

Transcription factor: SALL3 (spalt like transcription factor 3)
